# L3MBTL3 (L3MBTL histone methyl-lysine binding protein 3)

Organism: Homo sapiens
Source: ChEA3 tissue library, liver
Content: genes co-expressed with the factor in samples of this tissue

Co-expressed genes (300):
TMF1, OBI1, ROCK1, FBXL13, CSNK1A1, LINC00680, GLYCAM1, RIC1, ARMH4, SEPTIN14P19, UHRF2, IRAK3, RP11-611O2.3, CDYL2, SSPN, LMOD2, CREB1, PTEN, ARK2N, BRD3OS, RAB11FIP2, C3orf38, OR2C3, EAF1, CR848007.2,
AKT3, TEX21P, CTTNBP2NL, RP11-1305N21.3, RP11-322E11.6, CD99P1, TTBK2, MRPS31P4, LRTM3, RSU1P2, ZNF718, ZFP90, LMLN, CHSY3, MYLK4, BCRP2, PARG, SPTLC1P1, BLID, CSNK1G1, KCNIP2, RP11-848G14.2, RPS10P2, CNIH3, ZNF267,
TSTD3P, AC093642.5, SUGT1P1, AC023908.1, ZNF23, ZCCHC18, RP11-353N4.5, HAPSTR1, ATE1OSP, TMEM260, BEND3P3, RPL23AP81, ZNF518A, RP11-266K4.1, RPL23AP53, ZNF322, POM121L9P, RNF2, WDR89, AC092835.2, PPIEL, TMED7-TICAM2, PARGP1, MGAT2, PRIM2,
KLRA1P, SUGT1, TPTE2P5, LRRC37A17P, ZNF569, SVIL2P, SEC22B, CFAP20DC, HSD3BP5, MISFA, SCAMP1, RP11-206L10.8, ANOS2P, EIF4ENIF1, AC000095.12, SUGT1P3, FAM187B2P, RP11-1277A3.2, CEP170, CASP8AP2, DCP1A, KIAA1549L, FGF7, IFT70A, AC098826.5,
PKD1L3, ALG10, LRRC63, GNB4, LCORL, WASHC2FP, DISC1, ANKRD20A17P, XX-CR54.1, RP11-553K23.2, INHCAP, PRKG1, GLUD1P2, RP11-134E15.1, RP11-727A23.1, RP11-497H16.7, RPSAP41, C16orf46, RPS4XP16, LRRC7, DPY19L4, SLC30A5, CA5B, RP11-458D21.5, ADAM21,
BMS1P7, H3-7, PPP1R2P1, RP11-478C6.2, CCDC85A, CTD-2649C14.1, SEPTIN7P6, REP15, UBE2Q2P2, KLHL42, PPP1R2, ULK4P2, ZNF778, C3orf86P, TMEM167A, RP11-758I14.3, SMAD1, RP11-301M17.1, ANKRD7, RAB40A, NPPA, LINC03124, BMS1P4, RP11-104G3.2, AC092798.2,
LILRA3, NKAPP1, RP11-23J9.7, AC016582.2, RP11-307N16.6, LDHAL6B, MTRF1L, STRIP1, RRN3P2, METTL6, ZNF845, XXBAC-BPG181B23.6, GLUD1P3, MYOT, ASXL3, DEFB109D, SCG3, RP11-113D6.10, IDS, FAM91A1, ZDHHC20, ASB15, CCPG1, AC004381.8, AC010642.2,
ADIPOQ, LRRC37A15P, XXBAC-BPG32J3.20, TMC3, TTC5, RP11-6B6.3, EIF2AK3, UBE2Q2P1, API5P2, FAM184B, MRPL35P2, UNC119B, AP002884.2, AL365273.1, RCN1, TBC1D26, ZNF705A, RP11-702H23.2, FGF10, H3P4, BAALC, ADAM20P1, CH17-478G19.2, ZNF286B, ZP3RP,
RP4-614O4.11, AC144568.4, ANKRD18EP, AC010547.9, GTF2IP7, ZNF705EP, CLDN34, RP11-795F19.5, IDSP1, RP11-508N22.9, GHRL, VPS11, ZNF969P, CCDC32, RNF175, SH3BP5, LINC00674, GPR79P, CTD-2547E10.6, C1QTNF9B, CEP164P1, LRRC8B, HDX, CCL27, RP11-262H14.11,
KIF27, SAA2-SAA4, RPL23AP47, RP11-343C2.7, BMS1P3, RP11-274B21.13, ZNF410, ACBD3, RP11-128B16.5, ENPP7P4, TEX12, CC2D2B, RP11-212P7.1, RP11-885B4.2, SHQ1, HNRNPCP2, RP11-369J21.13, GET1P1, SPAAR, DPPA2P4, RP11-27I1.4, BMS1P2, SPECC1L-ADORA2A, IQCH, MRPL35P3,
AC005779.2, TLR2, LMAN1L, RPL23AP87, SIGLEC22P, BMS1, MRPS31P5, ADGRE1, AC093724.2, TMOD3, RBBP4P2, PYY2, RP11-643G16.4, RP3-465N24.5, SUGT1P2, RP3-454G6.2, MATN1, RP11-100G15.12, AC007389.1, RP11-50E11.2, PCBP2P1, RP11-605P22.1, ESRRAP2, RP11-382B18.5, RP11-84A14.6,
RP11-456N14.6, MIPEPP3, IQSEC3, LINC01347, RPS10P16, RPS21P4, CTD-2313N18.7, RP11-723O4.3, YTHDF3, FAM238A, RP11-403I13.4, LA16C-306E5.2, AC213203.1, ST3GAL1P1, KCTD11, RP11-157L3.6, RP11-453E17.3, HSFY2, CTD-2666L21.1, SPINK7, RP5-937E21.8, UBE2L2, CSNK2A1, IMPA1P1, HOXA7
